# ZNF34 (zinc finger protein 34)

Organism: Homo sapiens
Source: ChEA3 tissue library, muscle
Content: genes co-expressed with the factor in samples of this tissue

Co-expressed genes (300):
PMF1-BGLAP, ZFP2, BLVRB, LENG1, LRRC23, SH3GL1P3, ZHX1-C8orf76, PARD6A, YBX3, SHLD1, PIH1D1, GAL3ST1, MTMR14, FCN3, CCDC47, CHURC1-FNTB, KHK, AURKC, RP3-369A17.6, RP11-497J7.2, NT5C3AP1, PRRG2, ELL3, RP11-195F19.5, BDP1P,
AC073109.2, MRPL55, CD79B, NOS2, EIF1, SGF29, HCST, AC008074.1, HLA-DOB, CCDC61, SUGP1, RP11-15K19.2, RP11-793H13.10, RP11-343C2.11, ZNF2, WDR25, UBE2M, ELP3, SNHG28, TREX1, CAMLG, ATRIP, PEX11G, PSME1, NOC4L,
OCEL1, ARPC4-TTLL3, ZBTB17, ING4, TDRKH, SPAG7, ACTR5, EIF2B4, ZNF143, ZNF653, ALKBH2, RNF25, DNTTIP1, KIF17, EXOSC5, ZAP70, AC002985.3, MUTYH, SEPTIN7P9, PIWIL4, CRACDL, LHPP, RAB2A, PCGF1, MTIF3,
TUT1, CYP2T1P, STOML2, TRMT61B, TYROBP, ZCWPW1, MACO1, MRPL53, HOXD8, ZSCAN21, RASAL3, ATP5MF-PTCD1, BOLA1, ZNF133, TEX264, ZNF823, ALKBH3, TRIM63, GPX4, ZNF18, ZNRD2, MRPS15, KAT5, UQCR10, BECN1,
PRCC, BEND5, KRI1, CEP131, CDPF1, SLU7, TXNL4B, BRME1, ZNF212, CCDC124, CCDC9, ZNF691, CAPN14, NHEJ1, MSL3, RAD23A, SNHG33, RNF126, DCPS, ZNF593, MRPS22, INO80B, ZFP91-CNTF, AUP1, WBP2,
ZCWPW2, PARP16, TJAP1, CLDND2, UBE2F, ZNF628, TMEM120A, CWC15, GPS1, MAP7D1, SUGT1P1, SLC6A13, NTMT1, NUDT12, GET3, NUBP1, RSL1D1, ACBD4, SMIM26, WFIKKN2, WRAP53, PELI3, GMPR, C1orf50, ABLIM2,
RFESD, KLC2, CAST, ZNF576, AC068533.7, CTSF, CTD-3105H18.16, RANBP9, DTX2P1, IMP4, ZIC4, PHF7, OPTN, C12orf57, ZBED8, AIMP1, THAP3, IRX6, LNP1, RNF31, RP11-434D12.1, NAA80, HMGB3P22, RP11-54D18.2, XRCC1,
IWS1, RTF2, RGS14, CYB5D2, TFB2M, BEND7, RNF167, TMEM223, ZNF747, RIOX2, COX7A1, GPR34, INTS9, NRBP1, FANCE, TTC33, ZNF420, TRPT1, SAT2, USP39, RBMY2UP, RPS16, NIF3L1, TSPY17P, RPL22P5,
HPGDS, CCNK, HERPUD2, AHSP, IGKV3D-34, RP11-14J7.1, FBXO8, NTHL1, RP11-395E19.5, RPS29P28, TRAPPC2P7, ACP5, AB019438.66, AC005042.1, AC006499.9, AC008622.1, AC008641.1, AC010154.2, AC011380.1, AC012363.1, AC016734.1, AC018902.1, AC022210.1, AC026449.1, AC055866.1,
AC063956.1, AC063956.2, AC069499.1, AC073130.2, AC087651.1, AC098784.1, AC104581.1, AC105009.1, AC126407.1, AL049872.1, AL135842.1, AL138751.1, AL158839.1, AL162426.1, AL356135.1, AP000350.8, AP001888.1, CDY19P, CH17-184J24.2, CH17-223I5.7, CR759815.1, CR847794.1, CTD-3216D2.4, DNAJC19P2, GU182339.6,
GU182343.5, GU182351.11, GU182354.3, GU182354.5, GU182358.3, IGHD1-1, IGHD1-14, IGHD1-20, IGHD1-26, IGHD1-7, IGHD1OR15-1A, IGHD1OR15-1B, IGHD2-21, IGHD3-16, IGHD4-11, IGHD4-17, IGHD4-23, IGHD4-4, IGHD4OR15-4A, IGHD4OR15-4B, IGHD5-12, IGHD5-18, IGHD5-24, IGHD5-5, IGHD5OR15-5A,
IGHD5OR15-5B, IGHD6-13, IGHD6-19, IGHD6-25, IGHD6-6, IGHD7-27, IGHJ1P, IGHV1OR16-2, IGHVII-40-1, IGHVIII-22-2, IGLV3-30, KRT18P53, KRTAP9-10P, LL22NC03-23C6.15, MTCYBP6, MTND4LP25, NMTRS-TGA3-1, OFD1P13Y, REXO1L9P, RP1-66C13.2, RP11-1437A8.7, RP11-145M9.2, RP11-147B8.3, RP11-157B13.10, RP11-17E15.1
